hsa-miR-128-1-5p
Homo sapiens, DIANA-TarBase v9

Targets supported by HITS-CLIP (24):
AGBL4, ANGEL1, ATP9A, B3GALT6, CEMIP, CNOT4, HK2, IKBKB, ISYNA1, KPNB1, MAGI3, MSRA, PKN3, PTPRM, RAB21, RGL2, SPAG9, SRSF2, TMEM256, TMEM256-PLSCR3, TNR, TTBK1, XRN2, ZDHHC3

Targets supported by HITS-CLIP, PAR-CLIP (8):
- CDK9 (cyclin dependent kinase 9)
- CSNK2A1 (casein kinase 2 alpha 1)
- KATNB1 (katanin regulatory subunit B1)
- POR (cytochrome p450 oxidoreductase)
- PPIB (peptidylprolyl isomerase B)
- SLC7A5 (solute carrier family 7 member 5)
- STAU1 (staufen double-stranded RNA binding protein 1)
- USP31 (ubiquitin specific peptidase 31)

Targets supported by PAR-CLIP (1698):
CNPY2, ELOVL3, GLYR1, ZNF236, SRF, DNAAF5, GLB1, FBXO42, ALDH1A3, RPL19, RHOD, HAPSTR1, SHROOM3, FAM168B, ST6GAL1, RANBP10, SSH3, TAGLN, CRLF1, DYNLRB1, STEAP3, PKMYT1, UBE3A, EMSY, MADD,
ZNF579, ADISSP, GTPBP1, EFNB2, LAMTOR1, LTBP3, LCLAT1, AKAP8L, EIF3I, DENND4B, TGFBRAP1, GARRE1, PTPA, TTC9C, LYPLA2, UBR5, BLVRB, TNRC6A, BCL7B, E2F5, DAZAP2, GMIP, KRT71, HOXB3, AMMECR1L,
NF2, YY1, SP1, TSC22D2, ANKRD46, PNPO, SYNCRIP, KMT2D, RIC8A, NR4A2, EPHA2, RUNX1, DSC2, ATP6V1H, AP1B1, BCL9, BCL7C, MAN2B1, GRK2, UBE2D2, RAET1E, DENND5A, SMCR8, TRIP13, UBE2O,
SNAP29, DRAP1, ZNF282, KHDRBS1, MAP1B, SOCS7, CERS2, MLLT6, PTCD1, FBL, LMF1, IL27RA, RPN2, SMARCD1, FOXP2, EGFR, TEF, CYP2S1, JARID2, GRWD1, INTS3, CREBZF, CDK16, RAB11FIP1, PAXX,
DOK3, CCND1, BOD1L1, PRR14L, RAB11FIP5, CHRD, SLC9A5, KLC2, HIPK2, GET3, TRIB1, PEX26, DAZAP1, USP38, XKR8, HLA-B, FOXK1, PARP1, LCOR, HDAC7, INO80, MYC, SCAF1, TLN2, ZFAND5,
WNK2, HUWE1, DTD1, SLC10A3, NPR2, ACD, PER1, H4C2, ZBTB37, NOP2, CASZ1, TTLL7, DRC4, ASAP2, SH3RF1, CHCHD3, CALM2, ARMC5, COPS7A, CMTM4, RAB11FIP2, PHLDA2, FLNA, TMPPE, JMY,
TNS2, PRRC1, FGF4, FHOD1, FSCN1, TACC3, ALKBH5, OGFOD1, TRAM2, KDM6B, SEMA6B, CTSA, LDB1, FOXK2, SHC1, PALLD, PKM, SCAMP2, NCOR2, TRIM26, NKTR, CHPF, NSD2, REXO1, TPBG,
UBA1, ARL2, GTF3C5, STK40, DSE, SMOX, COMMD5, MTREX, CAPN15, FBXL18, SUZ12, SP6, ZER1, NUDT21, RSL1D1, CCDC57, UBE2J2, LUZP1, BCL2L11, ADRA2C, SF3B3, TULP4, WBP11, DAXX, UBAP2L,
TRAK1, WNK4, ZNF431, NCOA6, CHD4, CORO7-PAM16, SOX12, ZSWIM8, CAP1, PRMT2IP, PRSS8, TBC1D20, COASY, CDCA8, WDR46, BSDC1, CBX6, NPC1L1, PGP, COX10, SLC4A2, RNF214, BCL9L, SCN8A, PPARD,
SBF1, NRBP2, RPUSD2, SMARCD2, TCF20, TMEM138, NBL1, DICER1, PPP2R2A, DUSP16, TTYH3, EIPR1, FBXL4, CPSF1, ERBB3, WRAP73, SRSF8, SPRING1, BAG6, MELTF, SYMPK, PNPLA6, SERPINE1, EIF4A3, PISD,
COX11, TLE1, INPPL1, HNRNPUL1, CDC42EP1, HSPG2, MSI2, ATXN1L, AP1S1, MTOR, SCAMP4, EPHB4, STAT3, POLR3A, CLPTM1, YWHAH, LPAR2, GALNT10, PIM2, SMUG1, RUNX3, NMT1, ZFP36L1, ATG2A, MRPL38,
SERINC2, PIP5K1A, WAC, C1QL4, PCDH1, TP53I11, RNF168, ZFP64, LRRC8B, ITGA5, ATN1, BTBD7, F11R, CACNB3, EIF4A1, NOL6, FLOT2, BTBD6, RRAGC, MMGT1, PLEKHM1, RHPN2, CEBPB, ADAR, C1RL,
DCBLD2, SERF2, MAPKAPK2, PDE12, CDCP1, PHC2, SBK1, PDE4A, NUAK2, MTCH1, SBNO2, ASPH, GPATCH3, HDGF, TUBA1B, RAVER1, H2BC15, EGR1, ZBTB46, PCSK5, EPN1, APEH, NR1H2, MAP2K3, PLXNA1,
TICRR, IRS2, KLF16, CCDC149, POLR2A, RBCK1, SIM2, ARHGEF17, ELL, CHD8, FADS3, USF2, DAG1, SH2B2, MT-ND5, ITCH, CAV1, MYADM, ARHGAP18, CTDP1, EMG1, DDA1, STIM1, LRRC8A, DCAF16,
MAP4, ARF5, TAF12, PIP4K2C, SLC44A2, PLA2G3, ARK2N, TRAFD1, RFX5, PSMB2, HSD11B2, PPP2R5D, SDC3, RSPH3, OPHN1, ANKRD17, TBC1D24, TRAF7, ZMIZ1, PAX2, UHMK1, PLXNB3, RIC1, FOXO3, MYOF,
POGZ, EDC4, SERTAD1, PLEKHA1, ENSG00000270299, JADE2, TMEM63B, CAMTA2, MTHFR, DNM2, TASOR2, TYK2, KDM2A, ARHGEF2, COL18A1, CSNK1D, PDLIM5, GAB1, ACLY, FAM219A, EIF4EBP2, ASCC2, CUX1, TRA2B, CUEDC1,
PDLIM1, AHNAK2, ZIC2, NACC2, SGK1, PDP1, MIDEAS, SF3A1, RETSAT, COG8, MINK1, PTPRU, ZBTB7A, CYP4F11, PSMD1, ARHGEF18, ARHGDIA, DDX41, BAG3, AP1M1, UBE4A, UNC119B, PLAUR, SETD5, TOPBP1,
PTPRS, HERC2, NOS3, PLEKHM2, AGPAT3, SMARCC2, SRPRB, PROSER3, JOSD1, DLD, NOTUM, TBL3, MAP3K21, H2AZ2, SNTB2, KLHL21, TRAF2, SEC24D, SIK2, TMEM207, H4C11, KIFC1, ZNF687, XAB2, RAP2B,
ABCA7, LMNA, WDR76, SKI, NFAT5, PEX14, ANO1, COLGALT1, ETV6, MT-ND1, ZNF512B, GTF3C2, NIBAN2, AP3M1, BAZ2A, ARMC6, SPATS2, ZNF777, RBM42, AHNAK, KIAA2013, KMT2C, POLR1A, MLEC, IPO4,
SAP130, MARK4, FBXL16, CHMP7, LRP8, JMJD8, TRAF4, ARHGAP35, ZSWIM4, CLTC, JAK1, MAFF, MLF2, P3H1, PHLDA1, SARS2, GEMIN7, PDCD11, CASKIN2, RAC3, PIGT, CDC42EP4, HYOU1, MSI1, FARP2,
GLG1, VPS4A, CTDSP2, HAUS5, LRRC61, RPLP1, STIP1, CELF1, PCBP1, KIF5B, SACK1G, BPTF, HIF1A, FZD4, EHD2, WDR26, SIX5, TNKS, PAQR4, RHOA, SPEG, SF3B2, RTN4, LAMB3, PYGO2,
SHANK3, MAPK8IP3, VPS37C, PCNA, HSPA4, PRKAA1, DHDDS, MAP2K2, SPIN4, SMG9, KCNH3, CRYBG1, CBL, CCNF, GAS6, FXR2, SESN2, ZDHHC8, BAHCC1, FOXF1, SF3B4, NR2F6, USF1, SH2B3, PDZD8,
AHRR, GAS2L1, TSR2, AHDC1, TFAP2A, ZNF646, KLF12, POLRMT, CASP7, HPS6, ACTMAP, ADGRA2, SURF4, SREBF2, CPSF6, CARM1, BCL2L1, FOXL1, JUNB, TIMM50, BBX, CIC, ELAC2, UBE2D4, BBC3,
NUMA1, ECE1, PNPLA2, FAM168A, CES2, SFN, CIMIP2B, CYFIP1, CDC42BPB, KLF5, UBXN6, SSH1, INTS1, RBBP6, LRRC8E, GTF2F1, KIRREL1, LMF2, PAK4, PBRM1, KARS1, ST3GAL3, ZW10, CRAMP1, PLEC,
MAML1, SDC4, SUPT6H, JPT1, SLC25A19, MACF1, EIF4G1, WIZ, PIK3R2, ERF, BAIAP2, CCDC86, ZNF385A, CAVIN1, FANCA, XPR1, ZC3H4, RNF31, MAP7D1, C9orf40, OSBPL2, MLLT1, ARHGAP23, GPR63, RBM10,
SELENON, PUM2, MNT, POLD1, POM121C, LY6G5B, MCM3, PLXNA3, CAPNS1, CACNA1H, PPP2R1A, NACC1, PFN1, LAD1, SYNJ2, SDC1, RPS14, BICRA, NUP210, CDC20, TOB2, UNC5B, ZCCHC8, HIPK1, NDST1,
ECH1, TNRC18, FOXD1, GFI1, DDOST, SZRD1, NECTIN1, EIF5, CAD, HSPBP1, CSTF1, SNRPD3, ACTB, GDPD5, PLOD3, ITPR3, CHD7, ZNFX1, MACROH2A2, NAT10, GNB2, FAM193B, LTO1, CCT3, TRIP10,
NKX6-1, ATP2A2, UBE3B, BTBD9, ATXN1, LMX1B, BLTP3A, PPAN-P2RY11, USP10, TUBGCP4, UBQLN4, PPP4R1, DCAF11, PLK1, TUBGCP2, PROM2, ZYX, POLE, TSC22D1, PRRC2C, WASF2, COL6A2, ZNF609, USP19, YKT6,
SPINT1, GMPS, DCAF7, SAMD4B, HTATSF1, SF3A2, MRPS7, H1-2, TNFRSF12A, FGFR1, MAVS, KLHDC10, PRPF8, NFIB, GTF3C1, SH3BP2, FAM117A, GIGYF1, TRIM28, SNX12, PTGFRN, HP1BP3, B4GALT2, GSK3B, RXRA,
DAB2IP, CYB5R3, INO80D, TNPO2, CEP72, WDR33, WARS1, TMED7, CNN2, FARSA, CSPG4, CAPRIN1, HNRNPM, ANKRD11, KHSRP, PALS1, BRPF1, TESK1, SETD1B, TOB1, H4C16, ATAD3B, HSD17B8, FSTL1, CLASP1,
PGS1, STT3A, ZIC5, ADCY3, DISP2, STK25, TRMT112, STAG1, VPS39, CLDN4, NOCT, UBE2S, LRFN4, LGALS3BP, KIF22, SAP18, SLC39A3, MATCAP1, HNRNPDL, MAP2K7, LSR, EPB41, RPAP1, BAZ1B, ANKRD33B,
AHSA1, STK11, EP300, CHERP, DHX38, ZBTB40, AMBRA1, CSK, ARL5B, TMEM184B, EXOC7, BTG2, CCDC69, RAF1, EMP2, TMEM94, SMARCA5, GATAD2A, POLR1B, WRNIP1, PLBD2, FBXO27, RFWD3, CYC1, PPFIA3,
BNIPL, MYCL, NOC2L, SLC12A4, FEM1A, SLC39A14, SPTBN1, DERL2, MBD3, NUDT22, PPT2, TSPYL2, PARD6G, RPUSD3, HSPD1, SLC4A3, TES, ARHGEF4, TECR, TPP2, ANKS6, HEYL, PURB, WRAP53, PANK2,
IRGQ, TERF2, FBXO41, RAB40B, PREX2, TMPO, ZBTB20, THEM6, SRCIN1, ANKFY1, ESAM, ZC3H7B, ADAM8, NET1, RPL3, TLE3, SLIT3, MYO9B, LAMA1, SCMH1, CMIP, ARID3A, SLC35B2, ARID1A, KMT2A,
ADAM9, CYP26B1, TONSL, CD2BP2, H1-4, PEDS1-UBE2V1, CC2D1A, ITGA3, PRDM10, EIF1AD, PCYT2, COTL1, TBC1D9B, RGP1, CTNNA1, PEDS1, CREB3L2, RAI1, NTN1, CDCA5, AKT2, MTF1, CCDC120, TGIF2, SETDB1,
FHIP1B, NLE1, ILF3, ESRP2, PITPNM1, RUBCN, PML, FIBCD1, WDR81, PPP2CA, CYCS, CLIP1, GRB2, KLF4, DEF8, RDH13, SLC25A6, PDP2, PRSS3, HMGA1, AUP1, USP9X, SLC25A44, CCNG1, SLC39A10,
LARP6, CSRNP1, LOC128125822, ZNF628, TMEM41A, SLC7A1, PYGB, PSKH1, RPS6KA4, SMG5, ZNF592, YTHDF2, GMPPB, ZBTB4, PPP5C, NLRP12, CDK5RAP2, UBR4, CMYA5, CXXC1, FXR1, POLE3, RBM14, SLCO4A1, SNX8,
TRIP6, ZFHX4, CPNE1, MVB12B, RBM23, MRPL44, FOXP4, SPECC1L, NUP188, GABRQ, STARD7, C9orf78, SUMO2, PUM1, TSPYL4, SACK1H, CNOT12, RPS6, PBX2, MYBL2, DDX3X, ZNF384, PLEKHG6, TRMT2A, NR4A1,
MYO19, MAP3K14, ANXA11, CCDC97, KRI1, ITPRID2, EPB41L3, TMUB1, CDC37, FOXC1, KCNK1, OTUD1, TPRN, NOTCH1, NDUFA12, NLRP2, PIM3, SHB, NUDT14, PSAP, PELP1, HIVEP3, MMP15, ZNF764, PAK2,
CCDC85C, SPRED2, HIC2, GOT2, RCOR1, CLSTN1, ARL6IP1, NFATC4, CHAMP1, PLXND1, LIMD2, RHOC, PRDM2, P4HB, SGSM1, NRBP1, MBNL1, SCX, HELZ2, KLHL18, SPATA2, SEC63, S1PR2, STRN4, SLAMF7,
TPM4, MGAT5, MAFK, CNOT3, COL4A4, DUSP5, HNRNPA0, TSC1, PDCD6, B4GALT1, FASN, GGA1, PGAM5, LAGE3, DDX47, SH3PXD2B, SH3GL1, CD44, C1orf210, UBE2V2, ENSG00000282988, NMT2, TAOK2, ARNT, AGO2,
ZCCHC14, GRIN2C, REEP4, SMG7, ZNF652, VCL, ZSWIM1, RCE1, ZFP91, GPRC5C, SMO, GFUS, ARRDC3, B4GALT5, RPS11, SHPK, STT3B, TAX1BP3, BRD3, COL1A1, PC, ZNF106, PSMB1, FAM120A, MAPKAP1,
TXLNG, POP1, BICDL1, MBD1, PRRC2B, FAM89B, CRTAP, UBE2Q1, AMOTL1, DBN1, S100A11, BTBD1, AGRN, CANT1, LAMA5, MAP7, GSK3A, RIPOR1, MED13L, PPP6R1, AJM1, MEGF9, NR1D1, H6PD, SLC48A1,
PLXNB2, SLC12A7, CNOT2, PDCD7, SLC25A22, LRWD1, SMAD5, ENSG00000241489, TAGLN2, MAP3K11, PPARGC1B, RPS29, SNX15, EREG, KXD1, MTCL2, ETV4, MPDZ, RPL8, MTMR3, DYRK4, ADNP, SCRIB, FRMPD4, SEH1L,
RNF152, URB2, ZNF500, ADAT3, SPATA2L, NUP58, TJAP1, OPTN, PTOV1, MDM2, VEGFA, DUSP8, GPAA1, CLU, PKD1, ZNF263, SLC20A1, PTRHD1, SYNJ2BP, EAF1, WASF1, WWP2, GSE1, CTSZ, COPRS,
CLUH, OAS3, MICALL1, FBXL19, MAGED1, CDK12, PHKA2, TMUB2, ZFP36L2, SH3BGRL3, ELFN2, KRTAP2-3, RRP12, HNRNPC, ATP5F1B, NONO, ZP4, EEF2, BHLHE40, FOXO4, SH3BP4, VPS13B, ZDHHC18, MEF2D, LSM3,
VWCE, SHROOM2, SP2, ONECUT3, APMAP, ABCF2, RRP1B, DGCR2, INAVA, FAM90A22, DVL3, KIAA1217, DOC2B, KMT2E, VGLL4, FBXO46, VANGL1, ADGRG1, GRB10, TEAD4, MTA2, AIMP1, PRRC2A, SH2D3A, ALDH1B1,
BCR, ABR, USP36, NXN, KPNA2, CTDSP1, ERLEC1, SWSAP1, RNF169, IRS1, BICRAL, PLPP6, DNASE2, CEP126, MYO18A, DDX17, PGAP4, SEC24C, ITPRIP, PLK2, ACTG1, IRX5, IGF2R, DNAH1, CRY2,
ZDHHC5, FAT1, RAC1, EFNB1, LZTS2, SGSM3, NSMF, ANAPC2, MMP14, FGFR3, DYNC1H1, C22orf39, PRAG1, SCAMP5, DDI2, NSFL1C, NDEL1, BRPF3, PSME1, DMTN, ERRFI1, KMT2B, ADGRL1, BAHD1, SNRNP200,
KIF26A, MAN1A2, MAT2B, MT-CO1, INAFM1, DYRK1A, NPLOC4, BLTP2, GIT1, AKT1S1, LINC02693, RREB1, ID2, MDC1, NFIX, ACTN4, CREBBP, UBALD2, CYSTM1, DUSP4, CTSD, LARP1, SEC23IP, HDAC1, ARHGAP26,
NKD1, DTX1, IRF7, DCTD, NOTCH3, FAM89A, ILRUN, PRR14, BOP1, PHB2, RAD54L2, MRPL48, ZNF746, UBTF, TOR1AIP1, DLX2, FLNC, CAPZB, POU2F1, TNRC6C, CFP, DNAH2, KDM5C, MAPK3, ARMCX6,
CDC25B, HOXB9, PLAA, FOSL2, NOTCH2, EP400, RNF220, TAB2, FAM171A1, CNNM2, AP5Z1, SEMA4G, CTXN1, ACAP3, APLP2, ST14, FBRSL1, DHX16, PRR11, OXA1L, H1-3, CEP170B, TAF8, SERPINH1, VEGFB,
OGFOD3, AMOTL2, SMAD4, ATP13A1, SMYD5, RUVBL2, TOP2A, C5orf15, PLEKHG5, PNN, TANC1, PDCD5, KDELR1, HDAC3, TSPAN14, SAMD1, OGDH, NDRG1, SERINC3, FGF1, AP5B1, CELSR2, SHARPIN, ITM2B, PDIA4,
ZBTB7B, BRI3, SRRM3, SHMT2, ITGB4, LZTR1, TAF6, MFSD12, KRT8, PFKFB3, NFIC, DTX2, TLN1, ZNF503, CDK11B, CCNT2, NCKAP5L, MYO1C, KPNA1, ATXN2L, NFE2L1, NALF2, HCFC1, MTDH, YTHDF1,
TSPAN17, DBNDD2, ANAPC7, ZBTB39, USP22, TRIB3, DMXL2, HSD17B1, MTSS2, MEGF8, FAM53B, LMNB2, TTC33, FNIP2, DESI1, SLC25A25, TFDP1, SF1, SLC45A1, TMEM201, PAQR7, ABL1, POM121, VARS1, PHACTR4,
PHF23, FZD3, LONP1, MLXIP, MRPL36, PUF60, TP73, IER5L, SERTAD2, RHBDD3, WNK1, CLINT1, ZBTB21, CNTNAP1, LONP2, TOP3B, HDLBP, SLC38A12, TMED7-TICAM2, ARRB2, SLC45A4, PITX1, TICAM1, MYH9, PPIH,
CHD2, ZFYVE26, MEPCE, SNAPC4, SLC6A6, PPP1R15A, UNC45A, ZFP36, PIP5K1C, HECTD4, CS, ZC3H3, NCAPD3, SIPA1L3, CCAR2, PCNX3, BROX, NCAPD2, GAB2, ABHD6, CKB, DOCK6, DDB2, ZNF513, USP28,
KIAA1671, PALM2AKAP2, R3HDM4, MSL1, DHX30, EMP3, GBF1, MCL1, CHAF1B, WDTC1, GLI4, WWTR1, EYA3, PRR12, STRAP, FAM110C, NUP62, GEMIN4, FBXW2, LRCH4, GTF3C4, NCOA5, PAN3, CELF6, GATAD2B,
TNIP1, CHTF8, ARID1B, PACRGL, PANX2, ZNF121, ULK3, SS18, TBKBP1, MKI67, NLGN2, TXNRD1, PRKD2, FDXR, U2AF2, LRFN1, TBC1D10B, HR, ESRRA, LCP1, PPM1G, MUL1, KIF18B, PXN, RPL13,
LRP2BP, DHX37, MCM7, AP3D1, ZNF771, CELSR3, SHKBP1, PRMT1, LTBP4, OS9, CEP350, ABCF3, UBE2I, ZDHHC14, MMRN2, EIF5A, MGAT4B, NELFA, HMGB2, SCYL1, STK10, TTF1, TLE5, PABPC4, PLAGL2,
PTPRF, COPS3, QRICH2, ZNF664, RNF44, CFAP299, SLC6A16, ASXL1, WIPF2, SRRM2, EID2, TMEM132A, FOXO1, IQCH, DYNC2I2, LRRC59, MEX3D, ITPKB, RPS23, FCGBP, DOT1L, TPPP, SEMA4B, ZNF451, ESPL1,
APH1A, SEPTIN9, RPL18, SH2B1, AKAP13, STX1A, RELA, ALAS1, MMP24OS, TPRA1, RHBDF2, DRC9, FOXM1, CSNK1E, SPEN, MIDN, DNMT1, SMC1A, DUSP11, ABCF1, MBTPS2, NPC1, MEF2A, PCSK9, POLR2E,
XYLT2, ABCA2, INSR, EIF3B, SRCAP, RASAL2, TIMM44, MKRN2, ATP6AP1, TRIM32, SSH2, ATG4D, LATS2, CRACDL, MAP1S, MICAL2, TRIM44, INPP5E, NUDT18, ZNF316, PPP1R13L, FANCG, CDKN1A, EPPK1, TKT,
RUVBL1, NDUFB9, ELOA, ATP11A, IRF2BPL, PLCB3, TKFC, SAPCD2, PCBP4, MAZ, POLDIP3, MCM5, TSEN34, H4C5, NISCH, NUCB1, HIF1AN, HMOX1, TM2D2, NEURL4, LAMP1, ZNF830, ZZZ3, THRA, GLIS2,
CBX4, MAPKAPK3, PSMC4, METTL16, BEND3, DOHH, C6orf47, SMTN, RERE, ANKRD13B, NT5C2, SMARCA4, CSF1, FKBP11, LY6E, GTSF1, RNF187, MFN2, BRD4, RETREG2, KIF21B, SRSF10, TRIP12, IMMT, ADIRF,
B4GALNT4, MAP2K1, CCT5, PIEZO1, SYVN1, PFDN1, FBRS, EHD1, HGS, JUP, CCDC6, NUCLEOLIN, MTMR4, TTLL12, G6PD, HDAC5, GATA2, ZZEF1, RAB11B, MIEF1, RAB25, TMED10, YAP1, ZBTB10, PTBP3,
TGFB1, MXD3, TWNK, POC5, SLC35A4, GRAMD1A, SLC25A1, TCF3, MYPOP, NR2F1, ZMPSTE24, MECP2, BCORL1, SEC61A1, MCM2, FOSB, LASP1, ENSG00000254692, B4GALNT1, AKT1, MTMR14, DVL1, RNF40, ZNF142, OGFR,
BRAT1, ASIC1, MKNK2, SLC12A9, BRD2, SLC16A13, TMEM222, ATXN7L3, DARS2, HM13, SDF4, ITM2C, DCTN4, ZBED4, CHMP1A, S100A16, ENSG00000198211, AXL, KSR2, RASSF7, ERCC2, NCLN, CKAP2
